Transcription factor: ZNF415 (zinc finger protein 415)
Species: Homo sapiens
Database: ChEA3, ARCHS4 co-expression library
Content: the 300 genes whose expression follows the factor's most closely across public RNA-seq samples

Co-expressed genes (300):
SEPTIN14P13, SEPTIN14P3, U2AF2, UPF1, HNRNPL, SZRD1, APH1A, MOGS, NOP9, ISY1-RAB43, WDR1, PPP6R1, TLN1, RAB35, HDGF, LRRC59, EIF4G1, WNK3, INPPL1, BLTP2, DNM2, MYH9, PRKCSH, HNRNPUL1, PRPF19,
ZDHHC5, BAG6, LRRC49, GANAB, DAZAP1, TUBA1A, NACC1, SUPT6H, SMG5, MGAT4B, MTA2, FEZ1, MORF4L1, FLII, ATXN7L3, AKT1, EHBP1L1, PBX2, PRRC2A, KDM5C, ACIN1, MINK1, SDF4, GCN1, EEF2,
BEX4, TMEM259, MSN, MLLT11, SEPTIN9, IRAK1, ELF4, ARHGDIA, SSBP2, PCNX3, NREP, MAGI2, OR2T35, ZBTB7B, LASP1, INTS1, CLUH, P4HB, ZNF598, RAB5C, SH3BP5L, GNB2, PIEZO1, TRIM28, CSNK1G2,
CHMP4B, HIRA, RAB1B, GSTA4, CSK, GATAD2A, FAM120A, ERF, EIF3B, CXADR, CYP46A1, UBTF, CENPB, MYO9B, SBNO2, TRIM25, SKP1, TTC3, ANAPC2, RPL12, SLC4A2, SF1, SART1, PES1, TAOK2,
CALM2, STAT6, ANXA11, CAPNS1, SEC61A1, PACSIN2, SP1, MAPKAPK2, PPP2R2B, RAPGEF1, MAZ, GRK2, FLNA, RPS6KA4, ZNF677, RAD23B, YBX1, KHNYN, INCENP, OGFR, ATAT1, FBRS, TKT, FXYD6, LMNB1,
STMN1, LMNB2, GRK6, SEC16A, VARS1, YKT6, ARHGEF2, GNAI2, LAMP1, PPP1R9B, UBE2Z, DPYSL2, CHPF2, TRAF7, IGF2R, IQGAP1, RUFY2, ESRRA, PKN1, SLC7A10, VASP, CTNNA2, POU5F2, ARAP1, CAPN15,
CARM1, SNRNP70, WDR81, RAVER1, IMPDH1, ACTN4, MCL1, FZD3, PKM, RUFY3, TAP2, RPL23AP42, EEF1D, ATAD3A, GPM6B, CHD9, ARFGAP1, NUCB1, HNRNPUL2-BSCL2, SRRT, SENP3, SPAG16, BEX2, PAK3, USP19,
FURIN, SRRM2, PLCB3, TAGLN2, TATDN2, BEX1, SND1, CANT1, NFE2L1, TGFB1, SMCR8, RTN1, KIAA1586, PSMD3, CCDC90B, ZDHHC15, EFHD2, ZNF713, NELFB, TNIP1, WSB1, KLF16, CERS2, INO80E, SBF1,
FNBP1L, TFE3, SLC39A7, ZBTB8B, KLF13, CMTR1, EIF5A, NUP210, CALR, SLC48A1, EFCAB6, PNPLA6, PRPF8, SCRIB, OAZ1, CSTL1, ZC2HC1A, ZNF626, HDLBP, PGAP6, ANKRD52, SRP9, FAM221A, SF3A1, ZNF286B,
SCHIP1, PLXNB2, ACTR2, CIC, SUN2, SH3BP1, DUS1L, GLYR1, CORO1B, CRMP1, ATP1B2, HDAC1, STRN4, CCAR2, CAPN1, ABCC1, DAAM1, FUT9, DLST, CTDNEP1, RIMS2, RNFT2, TCF23, DNAJC5, CSRNP3,
MYBBP1A, PPP1R18, PXN, PICALM, PFN2, CLCN7, KDM2A, REEP1, ARL3, ZNF793, CLPTM1L, NCLN, MAN2B1, MORN4, RCC2, ZNF865, DCAF15, DIAPH1, MAP3K13, TUBB2A, TAS2R15P, ATL1, MAP2, FAM229B, XKR4,
SEPTIN7, CYBA, ZNF568, SCG3, SLC38A10, NSUN2, DDX10, SANBR, ZNF610, PLEKHM2, SLC6A6, ALYREF, ESYT1, MTPN, AKT1S1, PCDHA4, PNMA8A, HTR1F, EIF4H, RPL7A, AP1B1, ITPR3, BSCL2, LRP10, MBD2
